microRNA set: Atp10a
Species: Mus musculus
Database: miEAA, miRTarBase mature

microRNAs (4):
mmu-miR-466l-3p, mmu-miR-19a-3p, mmu-miR-543-3p, mmu-miR-19b-3p
